Organism: Homo sapiens
Source: DisGeNET, all sources
Class: Finding

Score 0.1 to 0.3 (112):
ACADM ACTA1 BIN1 CAPN3 CASQ1 CHAT COL6A1 COL6A2 COL6A3 COL9A3 COL13A1 DGUOK DMD DNM2 DPAGT1 FKTN FHL1 FLNC FUS GAA HLA-DRB1 HNRNPA1 HNRNPA2B1 LAMB2 LAMP2
LMNA MTAP MT-ATP6 MYH2 MYH7 MYO9A NEB OAT POLG PRKACA RYR1 SDHA SDHB SDHD SFTPC SGCA SLC18A3 SLC25A1 SMN1 SMN2 SNAP25 STIM1 VAMP1 TK2 TNXB
TOP3A TPM2 TPM3 TTN VCP CNBP PABPN1 GAN DYSF COLQ LTBP4 SQSTM1 MTMR2 LARGE1 VAPB MYOT MFN2 TFG TRDN MICU1 POMT1 RBCK1 POPDC1 MORC2 SYNE2
SYNE1 TARDBP TBK1 GMPPB POMT2 LRP12 MAP3K20 GDAP1 POMGNT1 BTNL2 TWNK JPH1 COQ8A PNPLA2 SELENON PLEKHG5 SLC5A7 TRAPPC11 MTMR14 FKRP TMEM43 NARS2 MYH14 FLAD1 FBXO38
POMK ORAI1 SLC52A3 ADSS1 CPT1C SYT2 C9orf72 ANO5 CAVIN1 AGRN CHCHD10 SDHAF1

Disease: Proximal muscle weakness
UMLS: C0221629
